SLC39A10 human tf ARCHS4 coexpression
Homo sapiens, Enrichr library ARCHS4 TFs Coexp

Set type: genes whose expression correlates most with the named gene across public RNA-seq samples
Resource: http://amp.pharm.mssm.edu/archs4

Genes (299):
PSIP1 LDHB NUP54 CCDC138 MDH1 ZIC2 SUMO2 EPHA1 LSM12 NASP NUCKS1 RAP2C RAD54B CHEK1 CXADR FZD7 MMP16 TRIM59 PODXL EIF4E POLB TGIF1 ORC3 TCF7L2 SFRP1
CDC7 CCT8 PSAT1 ZIC5 ZWILCH RRP15 ADGRL2 ARRDC3 HEATR1 TMEM167A MAPK1IP1L PAICS TMTC3 ACAT2 DCUN1D1 ZNF121 WDR12 YWHAZ TRIM71 RBM41 JADE1 CARNMT1 UBE2V2 POLR2D NAP1L1
KPNA2 FUBP1 MYH10 RBMX HSP90AB1 SRSF3 FAM117B SLC30A7 EXTL2 NAA15 SLC38A1 HHLA1 TOMM20L NAB1 ZNF569 LIN28A BTF3L4 SUMO1 RBPJ WDHD1 UGP2 BAG4 VASH2 CD24 QSER1
ASPM RRAS2 MTA3 SRSF10 NAE1 GULP1 AC022182.2 TBL1XR1 RIMKLB SRP9 IGDCC4 DNA2 MRPL42 PHC1 CEBPZ RBBP4 PRPF40A RO60 C13orf42 RBPMS2 PRDM14 SSB YWHAE AK4 ZSCAN10
CBX5 NPM1 ANP32E ZNF286A ABHD12B ZFP42 PTPRG ETNK1 ENAH USP44 PHACTR2 IGF2BP3 HSPD1 KIF20B MFAP1 YES1 HELLS ZNF251 G2E3 TLK1 MORF4L1 TMX1 VRK1 CCNG1 LRRN1
TAF1 RANBP17 RIF1 PSMA2P1 ECT2 TMEM41B NR6A1 HNRNPH1 EML4 SEMA3A POLR3G ZNF195 THRAP3 SNRPN PAFAH1B2 GTF2E1 RPL39L ATRX ADAMTS19 PSMD14 ERCC6L PPP1CB GPR176 CWC27 DLGAP5
IPO5 SALL4 ZNF732 SEPHS1 CAMK2D HMGB3 SMARCAD1 LARS1 ZNF532 BUB1B MSH6 ROR1 C18orf54 ZNF649 APELA CRIPTO PRDX3 TARS1 DCUN1D4 FANCL DNMT3A INSR DCAF13 ANOS1 TTL
GPR22 TAF1B IDH1 ACVR2B CCNC DEPDC1B JARID2 TTK FAM169A KIF14 NINL DNAJA2 EIF4EP2 NIN RP11-240B13.2 CENPE PSMA3 C11orf58 SET IGF2BP1 XRCC5 NUDT15 ZNF721 ELOVL6 FAM171B
MSH2 ADH5 PLS3 AEBP2 C6orf62 RASL11B SAR1A UBE2G1 CNMD DCP2 ZNF146 FRAS1 SLC16A1 PARPBP DPPA4 TET1 ZNF738 SEMA6A PAWR MFAP2 MIR1915HG TERF1 RP11-255H23.2 STK26 SKA3
BLM RAD51AP1 USP9X NAA25 NUP155 VSIG10 MTAP CPSF3 ADD2 CSE1L ESCO1 SLC7A3 BEND3 PSMA2 GABRB3 PSMB5 BUB1 SRFBP1 H2AZ1 ZNF770 SINHCAF WDR75 HNRNPA1 SRSF6 VRTN
L1TD1 UBA6 PTBP2 HNRNPA2B1 ZNF714 RP11-52B19.1 PAN3 MAK16 SC5D CSNK1A1 ZDBF2 DEPDC1 EIF2S3 NANOG BZW1 STRN3 PUS7 DCPH1 NLGN4X G3BP1 AASS WWC2 DNMT3B VBP1 CRIPTO3
PSMD12 SUPT16H HACD3 ZIC3 SALL2 MAD2L1 TCEAL8 HAUS6 MIER1 PPAT KNOP1 SMC3 ANKRD18CP DTL WNK3 MMS22L BARD1 BCAT1 TSPAN6 NFYB HDAC2 RAN HSD17B4 SERINC5
